Organism: Homo sapiens
Source: MSigDB 2026.2.Hs, Human Phenotype Ontology

Members (280):
PRKAG2, SLC13A5, HCFC1, ESAM, GAD1, GRM7, UGDH, EEF1A2, NPRL2, CDKL5, SV2A, KCNMA1, CASK, NPRL3, GRN, KCNT2, LONP1, ARFGEF1, CUX2, NARS2, HMGCL, GCSH, SLC32A1, GABRA2, PTS,
SETBP1, ABCC8, KCNA1, STARD7, SETD1B, TRAPPC12, SLC35A2, ASPA, PPP3CA, CACNA1E, PIGL, TRA2B, SPTAN1, PLCB1, KCNT1, PLPBP, CDK19, SYNJ1, CILK1, NSF, SLC2A1, AP3B2, DOCK7, DCX, COX4I1,
DNM2, PIGT, ATN1, CAMSAP1, SCN2A, FGF12, MED17, SZT2, CLTC, PRNP, DPM2, KCNB1, PRICKLE1, BRAT1, ACTL6B, SLC25A22, PCDH19, ALG14, FZR1, FH, CNKSR2, ABAT, ATP1A2, GOSR2, PI4KA,
GABRA1, PSAT1, CAPRIN1, AASS, MFF, NHLRC1, ZNF148, KCNC1, CSTB, SLC39A8, DOLK, EFHC1, STXBP1, PGAP3, AFG2A, DALRD3, C1QBP, PIGA, ELFN1, PNKP, ALDH4A1, TBC1D2B, ARV1, SCN3A, CNTNAP2,
PPFIBP1, UBA5, EPG5, MSL2, BAIAP2, PRRT2, IER3IP1, NTRK2, NEXMIF, CNPY3, KLHL20, ASNS, GABBR2, HIBCH, KCNQ3, GLYCTK, DNM1, SLC1A4, RUSC2, GNAO1, ZNHIT3, PIK3CA, KCNH5, CPLX1, DHDDS,
ATXN10, SMC1A, MGAT2, CCDC88A, NEDD4L, CACNA2D1, HID1, OPA1, LGI1, NECAP1, MPDU1, GABRD, NUS1, EPM2A, VARS2, CDK5, IARS2, PLAA, YWHAG, GUF1, GRIN2B, PI4K2A, SLC25A46, COQ4, GABRA5,
CHASERR, SLC1A2, CYFIP2, SLC12A5, SPTBN1, DPAGT1, KCNQ2, CLN8, GOLGA2, TBCK, MOGS, SLC6A1, INPP4A, WDR45, PCDH12, TUBB2A, ADGRV1, PGAP2, ATP7A, KCNA2, COL4A2, CACNA1B, ATAD1, ERMARD, UFSP2,
PIGV, UNC13A, SRPX2, ATP1A3, PTPN23, KCNJ11, JRK, SCARB2, FGF13, NDUFAF8, GABRB1, CTNNA2, NF1, SIK1, CPA6, ATP6V1A, AARS1, GRIN2D, SCN1A, TRIM8, PIGQ, YEATS2, GNB5, PIDD1, ALG2,
PARS2, PIGO, MTOR, EXOC8, PHGDH, HCN1, PAFAH1B1, GFM2, ADGRG1, OTUD7A, AMT, GLUD1, SAMD12, GABRG2, KCNC2, SYT1, TIMM50, NACC1, NAXD, GLS, PNPO, CLCN2, D2HGDH, ARX, GABRB3,
ALG3, SCN8A, ROGDI, GABRB2, PIGW, ST3GAL3, NEUROD2, MDGA2, TBC1D24, CUL3, PIGS, GRIN1, CACNB4, FBXO28, PIGY, MCCC1, STX1B, AKT3, ALG13, CELF2, ALDH7A1, PDHA1, GNB1, SCN9A, MT-TL1,
AIMP2, PACS2, TRAK1, DEPDC5, CHD2, FOXG1, PIGP, UPB1, CACNA1A, SCN1B, TBL1XR1, AP2M1, SATB1, MDH1, RHOBTB2, ATP6V0A1, APC2, PHACTR1, ALG11, TGFB1, DMXL2, SLC38A3, SYNGAP1, JKAMP, ARFGEF2,
UFC1, CACNA1H, SPOUT1, GRIN2A, ZNF526

Set: HP_EEG_WITH_GENERALIZED_EPILEPTIFORM_DISCHARGES
EEG with generalized epileptiform discharges. EEG discharges recorded on the entire scalp typically seen in persons with epilepsy. [HPO_CONTRIBUTOR:jalbers]
Exact source: HP:0011198
